Severe Sensorineural Hearing Impairment
Homo sapiens, Harmonizome dataset DisGeNET Gene-Disease Associations

A severe form of sensorineural hearing impairment. (Human Phenotype Ontology, HP_0008625)

Link: https://www.disgenet.org/browser/0/1/0/C4021533
Set type: disease
Association: gene-disease associations curated from genetic association studies
Measurement: genetic association by data aggregation from genome-wide association and other genetic association studies

Genes (23):
ABR, ADGRV1, ATP6V1B2, BRAF, CABP2, CHSY1, COL9A3, COX8A, GJB2, GPSM2, IMMT, MPV17, MYH14, MYO15A, PDZD7, PSMC3, PTPN11, RAF1, SLC26A4, SLC26A5, TECTA, TK2, TRIOBP
